Organism: Homo sapiens
Source: Enrichr library Orphanet Augmented 2021
Set type: genes associated with a disease
Resource: http://www.orphadata.org/

Genes (101):
ADAMTS12, ADAMTSL1, ADGRL2, AMOTL2, ANGPTL2, ANTXR1, AOX1, BCAR1, BGN, CALD1, CALU, CAVIN1, CCN1, CCN2, CD276, CDH11, CHST3, COL12A1, COL16A1, COL1A1, COL1A2, COL3A1, COL4A1, COL4A2, COL5A1,
COL5A2, COL6A1, DENND2B, DLC1, DOCK1, DPYSL3, EFEMP1, EGFR, EVA1A, FAM114A1, FBN1, FBXL7, FERMT2, FKBP10, FKBP9, FLNC, FN1, FNDC4, FRMD6, FSTL1, GJA1, GNG12, GPC6, GPX8, HMCN1,
HSPG2, HTRA1, ITGAV, KIRREL1, LAMB1, LAMB2, LAMC1, LOX, MATN3, MMP14, MMP2, MPDZ, MYO1B, NAV2, NNMT, NRP1, OLFML3, P4HA2, PALLD, PARVA, PHLDB1, PLOD2, PLPP3, PLS3, POSTN,
PPFIBP1, PPIC, PTPN21, PTPRG, RAI14, RASSF8, RHBDF1, RND3, SERPINE1, SERPINH1, SMARCA1, SNAI2, SNX7, SRPX, SRPX2, STARD13, SYDE1, TEAD1, TIMP3, TJP1, TMEM47, TNC, TPM1, UACA, WWTR1,
YAP1

Gene set: Fibronectin glomerulopathy ORPHA:84090
